# SrlR+GutM

Organism: Escherichia coli K-12
Source: iModulonDB, PRECISE 278
Method: independent component analysis of RNA-seq profiles; genes with weights of opposite sign move in opposite directions

Genes (5):
- srlB (sorbitol-specific PTS enzyme IIA component): weight +0.307
- srlA (sorbitol-specific PTS enzyme IIC2 component): weight +0.297
- srlE (sorbitol-specific PTS enzyme IIBC1 component): weight +0.258
- srlD (sorbitol-6-phosphate 2-dehydrogenase): weight +0.243
- gutM (DNA-binding transcriptional activator GutM): weight +0.196

Regulator: SrlR and GutM
Function: Sorbitol catabolism
Category: Carbon Source Utilization
